Organism: Homo sapiens
Source: DSigDB
Evidence: text mining of abstracts

Genes named with it (10):
- AURKB (aurora kinase B): PMID 24194261, 22949628, 23263815, 20542992, 24005963
- BBS9 (Bardet-Biedl syndrome 9): PMID 23788266, 24636893, 23587553, 23303553, 24780702, 23669609
- CYGB (cytoglobin): PMID 22779593, 24285404, 24587011, 24194261, 22934779, 23000442
- CYP2B6 (cytochrome P450 family 2 subfamily B member 6): PMID 20149568, 22949628, 22324396, 23444776, 22933344, 22530306
- CYP2C8 (cytochrome P450 family 2 subfamily C member 8): PMID 22074769, 22341342, 23975028, 23215698, 21512260, 20609070
- FBXW4 (F-box and WD repeat domain containing 4): PMID 22207054, 22813719, 22415931, 20542992, 24125761, 22940574
- HLP (hyperkeratosis lenticularis perstans): PMID 24285404, 24824320, 20501911, 24791597, 24791596, 21678521
- PHETA1 (PH domain containing endocytic trafficking adaptor 1): PMID 20542992, 24464802, 24464802, 24464802, 24751575, 24751575
- PPIG (peptidylprolyl isomerase G): PMID 22693911, 23235327, 23444776, 21678521, 22819301, 22933344
- TRIP10 (thyroid hormone receptor interactor 10): PMID 19906068, 19906068, 22407168, 22407168, 23423727

Compound: phenacetin
